Organism: Homo sapiens
Source: Harmonizome dataset DisGeNET Gene-Disease Associations
Set type: disease
Association: gene-disease associations curated from genetic association studies
Measurement: genetic association by data aggregation from genome-wide association and other genetic association studies

Genes (32):
- NFE2L2 (NFE2 like bZIP transcription factor 2)
- PPARG (peroxisome proliferator activated receptor gamma)
- IL10 (interleukin 10)
- IL27 (interleukin 27)
- IL22 (interleukin 22)
- TAC1 (tachykinin precursor 1)
- WDHD1 (WD repeat and HMG-box DNA binding protein 1)
- SIGLEC14 (sialic acid binding Ig like lectin 14)
- KLRK1 (killer cell lectin like receptor K1)
- LAMA1 (laminin subunit alpha 1)
- POSTN (periostin)
- IL17A (interleukin 17A)
- SERPINA1 (serpin family A member 1)
- TNF (tumor necrosis factor)
- KLRC4-KLRK1 (KLRC4-KLRK1 readthrough)
- IRF3 (interferon regulatory factor 3)
- UROD (uroporphyrinogen decarboxylase)
- SDC1 (syndecan 1)
- NLRP3 (NLR family pyrin domain containing 3)
- IL17D (interleukin 17D)
- TLR3 (toll like receptor 3)
- CRP (C-reactive protein)
- AIM2 (absent in melanoma 2)
- CDKN1B (cyclin dependent kinase inhibitor 1B)
- MYDGF (myeloid derived growth factor)
- MMP9 (matrix metallopeptidase 9)
- CPAP (centrosome assembly and centriole elongation protein)
- MUC1 (mucin 1, cell surface associated)
- BACE1 (beta-secretase 1)
- ADRB2 (adrenoceptor beta 2)
- SIGLEC9 (sialic acid binding Ig like lectin 9)
- CALCA (calcitonin related polypeptide alpha)

Set: Copd Exacerbation
Link: https://www.disgenet.org/browser/0/1/0/C0740304
